# ZNF431 (zinc finger protein 431)

Organism: Homo sapiens
Source: ChEA3 tissue library, all tissues
Content: genes co-expressed with the factor in samples of this tissue

Co-expressed genes (300):
SLC35E3, CA5A, RPS6KA5, AP4S1, PEX26, ZNF793, MPV17L, ZBTB8B, L2HGDH, FAM241A, ZNF445, RP11-307A17.2, C15orf40, ZNF26, ZBTB8A, AGO3, ADAMTSL3, RPAP2, FAM221A, TSLIG3C, C4orf36, ORC4, FTO, TMEM212, OPHN1,
MCF2L2, METTL21A, WDPCP, HINFP, ASB3, CYSLTR1, ZNF713, MORC4, WTIP, CCDC122, TMEM45A, ZNF556, GEMIN6, TRIM73, ZBTB25, GNRHR2, ODF2L, CNKSR3, MIPOL1, ZNF891, RP5-1000K24.2, SHISA9, BLOC1S6, INTU, TCF23,
GABPB2, ZNF8, ZNF382, KIAA1328, ACBD7, METTL2B, ZNF383, FRK, BCAS4, RP11-153M7.3, ZKSCAN3, CDKL5, SAG, NEDD4, PCDHA4, NPFFR1, HELB, FAM228B, KPNA5, HNRNPA1P54, CHST12, C5AR2, ZNF714, PKD1L2, LRRC57,
CFAP54, SLC9A4, POLR2J3, USP8, OPA3, GTF2IRD2, TMEM192, HERC2P5, SLC25A16, ZC3H11D, HERC2P8, RP11-286N22.8, CSPG4P12, CMB9-22P13.1, CLN5, C2CD3, LRIG2, ZNF814, RPP14, SCAND2P, EFCAB11, ZNF506, ACOT11, SFT2D2, TRIM72,
TCEANC2, OLA1P3, SPRYD4, ZNF850, ZNF791, PPP5D1P, TMEM182, ZNF70, NOPCHAP1, ZNF519, ZNF587, ZNF674, MRPS17P1, GATD1, TOGARAM2, HCAR1, RILPL1, MORN3, CCDC125, TMEM213, TAF8, UBXN2A, RP11-10O17.1, XPNPEP3, SULT1B1,
P2RX5-TAX1BP3, PGBD4, C2orf81, NMNAT1, GPALPP1, SFXN2, USHBP1, DISP2, CFAP69, XRCC2, RDH13, SBF2, ZNF283, FSIP2, SLC35A3, C2orf92, ZNF273, RP11-153I24.5, ZNF101, CYP27C1, ZNF785, INO80C, MAPKAPK5, CYB5R5, ATP6V0A2,
ZNF347, ZNF554, ASTN2, AP1M1, HTN1, ZNF829, ZNF527, TSSC2, MBD5, MDM4, MPLKIP, ZNF665, LHFPL5, ZNF621, DNAL1, TCTN1, PCSK7, SH2D3A, ATXN3, GRAMD4P3, LRCH3, HEMK1, ZNF788P, ABCA9, ZNF320,
KLHL33, SMAD2, AC074019.2, KCNE4, ZNF726, ZNF397, AC073065.3, YWHAQP5, ORAI2, PDE12, ZDHHC24, RBM28, ZNF264, CTD-2521M24.4, FAM227A, RAD51D, NUGGC, KIR3DX1, EBPL, MAGI2, SCAI, TTC7B, PDE6A, CNR2, CRYBB2P1,
IGHVII-30-43, ABCC9, ARHGAP28, PCDHB1, SPC25, INPP5B, RNFT2, FRMPD1, LINC02210, MED15P9, CFAP97D1, YIPF4, OLA1P2, ZNF675, RP11-2I17.1, RP11-111M22.2, TCAF2, ADGRD2, MTND4P30, PCDHA9, IZUMO2, FBXO48, HOOK3, OR7D2, C17orf75,
CATSPERG, MTRFR, XKR9, SLC27A5, DRAXIN, ZNF843, PRSS27, TLCD2, NDUFV3, RASEF, PSMG4, PDE4C, DRC8, OPRD1, ATP9B, RP11-583F2.1, PDP2, AC156455.2, IFT22, CRX, GK5, SPATA6L, RP11-331G2.6, CCDC150, ASPA,
PAAF1, CTC-281F24.3, MGAT4C, SLC14A2, AL354828.2, GSTO2, AACS, ZNF99, ATP10B, ZNF37BP, SPACA6, LRTOMT, FAM110D, CEP43, RP11-169L17.3, CLN3, CATSPER2, DMAC2L, ZNF280D, CTD-2245F17.3, ZBTB37, KCNG4, DLEU1, CMC2, C9orf85,
SRARP, TRAPPC2, TBC1D8B, MYLK3, SPINK9, SFI1, PGM5P2, RNF115, CFLAR, ETF1P2, GPR137C, OR7E94P, NOL9, TMEM116, CYP3A43, AP006285.1, AP006285.2, C12orf76, GLB1L3, ZNF557, ZNF774, ZNF100, ALG14, RP11-566K19.12, TMEM266
